Organism: Escherichia coli K-12
Source: Gene Ontology annotations
Aspect: biological process
Evidence codes: EXP inferred from experiment; IMP mutant phenotype

Genes annotated directly (16):
- gcvA (DNA-binding transcriptional dual regulator GcvA): acts upstream of or within, IMP PMID:27718375
- recO (recombination mediator protein RecO): acts upstream of or within, EXP PMID:2993230
- yfaL (putative autotransporter adhesin YfaL): acts upstream of or within, IMP PMID:27718375
- efeO (Fe(2(+)) transport system protein EfeO): acts upstream of or within, IMP PMID:20128927
- dgkA (diacylglycerol kinase): acts upstream of or within, IMP PMID:27718375
- recN (DNA repair protein RecN): acts upstream of or within, IMP PMID:6343801
- dam (DNA adenine methyltransferase): acts upstream of or within, IMP PMID:27718375
- rfbC (dTDP-4-dehydrorhamnose 3,5-epimerase): acts upstream of or within, IMP PMID:27718375
- guaB (inosine 5'-monophosphate dehydrogenase): acts upstream of or within, IMP PMID:27718375
- recF (recombination mediator protein RecF): acts upstream of or within, IMP PMID:9108043 | involved in, EXP PMID:4587405
- ruvB (Holliday junction branch migration complex subunit RuvB): acts upstream of or within, IMP PMID:27718375
- yhbO (protein/nucleic acid deglycase 2): acts upstream of or within, IMP PMID:17933887
- uspD (universal stress protein D): acts upstream of or within, IMP PMID:11849540
- recR (recombination mediator protein RecR): acts upstream of or within, IMP PMID:9108043 | involved in, EXP PMID:2664459
- fadD (long-chain-fatty-acid--CoA ligase): acts upstream of or within, IMP PMID:27718375
- mnmG (5-carboxymethylaminomethyluridine-tRNA synthase subunit MnmG): acts upstream of or within, IMP PMID:27718375

Further genes annotated to more specific terms (7):
- iscS (cysteine desulfurase IscS)
- loiP (metalloprotease LoiP)
- nth (endonuclease III)
- rnt (ribonuclease T)
- thiI (tRNA uridine 4-sulfurtransferase)
- uspC (universal stress protein C)
- uspE (universal stress protein E)

GO term: response to UV
Any process that results in a change in state or activity of a cell or an organism (in terms of movement, secretion, enzyme production, gene expression, etc.) as a result of an ultraviolet radiation (UV light) stimulus. Ultraviolet radiation is electromagnetic radiation with a wavelength in the range of 10 to 380 nanometers.
Identifier: GO:0009411
Synonyms: response to ultraviolet light stimulus; response to ultraviolet radiation stimulus; response to UV light stimulus; response to UV radiation stimulus
Parent terms: is a response to light stimulus
Child terms with annotated genes: detection of UV (2); cellular response to UV (5)
